morin TTD 00009388
Homo sapiens, Enrichr library DSigDB

Set type: genes related to a drug: targets, kinase assay hits, perturbation signatures and literature links
Resource: http://tanlab.ucdenver.edu/DSigDB/DSigDBv1.0/

Genes (27):
- APEX1 (apurinic/apyrimidinic endodeoxyribonuclease 1)
- BAZ2B (bromodomain adjacent to zinc finger domain 2B)
- CBX1 (chromobox 1)
- CYP1A2 (cytochrome P450 family 1 subfamily A member 2)
- CYP2C9 (cytochrome P450 family 2 subfamily C member 9)
- EHMT2 (euchromatic histone lysine methyltransferase 2)
- ESR1 (estrogen receptor 1)
- ESR2 (estrogen receptor 2)
- EYA2 (EYA transcriptional coactivator and phosphatase 2)
- FASN (fatty acid synthase)
- FEN1 (flap structure-specific endonuclease 1)
- GAA (alpha glucosidase)
- HSD17B10 (hydroxysteroid 17-beta dehydrogenase 10)
- KDM4E (lysine demethylase 4E)
- MAPT (microtubule associated protein tau)
- MCL1 (MCL1 apoptosis regulator, BCL2 family member)
- MPHOSPH8 (M-phase phosphoprotein 8)
- NCOA1 (nuclear receptor coactivator 1)
- POLB (DNA polymerase beta)
- POLH (DNA polymerase eta)
- POLI (DNA polymerase iota)
- POLK (DNA polymerase kappa)
- PPARG (peroxisome proliferator activated receptor gamma)
- RECQL (RecQ like helicase)
- SLC22A12 (solute carrier family 22 member 12)
- USP1 (ubiquitin specific peptidase 1)
- VCP (valosin containing protein)
